von Hippel-Lindau disease
Homo sapiens, DISEASES (Jensen lab), knowledge channel; confidence from 1 to 5

An autosomal dominant disorder caused by mutations in a tumor suppressor gene. This syndrome is characterized by abnormal growth of small blood vessels leading to a host of neoplasms. They include HEMANGIOBLASTOMA in the RETINA; CEREBELLUM; and SPINAL CORD; PHEOCHROMOCYTOMA; pancreatic tumors; and renal cell carcinoma (see CARCINOMA, RENAL CELL). Common clinical signs include HYPERTENSION and neurological dysfunctions.

Identifier: DOID:14175
Synonyms: angiomatosis retinae; Familial Cerebelloretinal Angiomatosis; familial cerebello retinal angiomatosis; Hippel-Lindau disease; Hippel-Lindau syndrome; Lindau's disease
Parent terms: is a hemangioblastoma; is a Neurocutaneous Syndromes; is a Angiomatosis

Genes annotated directly (1):
- VHL (von Hippel-Lindau tumor suppressor): confidence 5, MedlinePlus
